# Dravet syndrome

Organism: Danio rerio
Source: Alliance of Genome Resources disease annotations
Evidence codes: IEA electronic annotation; TAS traceable author statement

A developmental and epileptic encephalopathy characterized by onset of seizures that are usually refractory to treatment in the first year of life after normal early development and impaired psychomoter development starting around the second year of life that has material basis in heterozygous mutation in the SCN1A gene on chromosome 2q24.

Associated genes (9):
- cacna1aa (calcium voltage-gated channel subunit alpha1 Aa): implicated, TAS PMID:42110551
- scn12aa (sodium channel, voltage gated, type XII, alpha a): implicated via orthology, IEA based on para (Dme)
- scn1laa (sodium channel, voltage-gated, type I-like, alpha): implicated, TAS (sa1674) PMID:28073790 | implicated via orthology, IEA based on SCN1A (Hsa), Scn1a (Mmu), para (Dme)
- scn1lab (sodium channel, voltage-gated, type I like, alpha b): implicated, TAS (s552) PMID:34664432; TAS (s552) PMID:30663052; TAS (s552) PMID:27066534; 14 more | implicated via orthology, IEA based on SCN1A (Hsa), Scn1a (Mmu), para (Dme)
- scn4aa (sodium channel, voltage-gated, type IV, alpha, a): implicated via orthology, IEA based on para (Dme)
- scn4ab (sodium channel, voltage-gated, type IV, alpha, b): implicated via orthology, IEA based on para (Dme)
- scn5lab (sodium channel, voltage gated, type V-like, alpha b): implicated via orthology, IEA based on para (Dme)
- scn8aa (sodium channel, voltage gated, type VIII, alpha subunit a): implicated via orthology, IEA based on para (Dme)
- scn8ab (sodium channel, voltage gated, type VIII, alpha subunit b): implicated via orthology, IEA based on para (Dme)

Identifier: DOID:0080422
Synonyms: DEE6; DEE6A; developmental and epileptic encephalopathy 6; developmental and epileptic encephalopathy 6A; Dravet syndromes; early infantile epileptic encephalopathy 6
Parent terms: is a infancy electroclinical syndrome; is a early infantile epileptic encephalopathy; is a autosomal dominant disease; is a developmental and epileptic encephalopathy; is a Myoclonic Epilepsies
